GO term: positive regulation of mitotic cell cycle phase transition
Species: Aspergillus nidulans FGSC A4
Database: Gene Ontology annotations
Description: Any process that activates or increases the frequency, rate or extent of mitotic cell cycle phase transition.
Identifier: GO:1901992
Synonyms: up regulation of mitotic cell cycle phase transition; up-regulation of mitotic cell cycle phase transition; upregulation of mitotic cell cycle phase transition
Parent terms: is a positive regulation of mitotic cell cycle; is a positive regulation of cell cycle phase transition; is a regulation of mitotic cell cycle phase transition
Regulates: positively regulates mitotic cell cycle phase transition
Child terms with annotated genes: positive regulation of G2/M transition of mitotic cell cycle (6); positive regulation of exit from mitosis (1); positive regulation of mitotic metaphase/anaphase transition (6); positive regulation of G1/S transition of mitotic cell cycle (6)
Aspect: biological process
Evidence codes: IMP mutant phenotype

Genes annotated directly (1):
- nimX (cyclin-dependent serine/threonine-protein kinase nimX): acts upstream of or within, IMP PMID:7962194

Further genes annotated to more specific terms (19):
- ANIA_00844 (SDA1 family protein)
- ANIA_01545 (protein phosphatase 2A regulatory subunit CDC55)
- ANIA_02130 (putative cell division control protein Cdc25)
- ANIA_03159 (Ras-GEF domain-containing protein)
- ANIA_04169 (putative telomere silencing protein Zds1)
- ANIA_04735 (putative anaphase-promoting complex subunit Apc5)
- ANIA_05495 (putative ubiquitin conjugating enzyme (UbcK))
- ANIA_05815 (aurora family serine/threonine-protein kinase)
- ANIA_05820 (cystathionine beta-synthase CYS4)
- ANIA_08002 (anaphase promoting complex subunit CDC16)
- ANIA_08013 (anaphase promoting complex subunit CDC23)
- ANIA_08751 (serine/threonine-protein kinase sidB)
- ANIA_10088 (putative protein phosphatase PP1 regulatory subunit Sds22)
- ANIA_10394 (anaphase promoting complex subunit 11)
- ccr4
- cdcA (phosphoprotein phosphatase CDC14)
- nimE (B-type cyclin nimE)
- nimT (tyrosine protein phosphatase nimT)
- pbsA
